Disease: Gaming disorder
Species: Homo sapiens
Database: DisGeNET, all sources
UMLS: C4543822
Class: Mental or Behavioral Dysfunction

Score below 0.1, mostly text-mined (6):
- PITX2 (paired like homeodomain 2)
- CHRNA4 (cholinergic receptor nicotinic alpha 4 subunit)
- GDNF (glial cell derived neurotrophic factor)
- LEP (leptin)
- BAG3 (BAG cochaperone 3)
- SOSTDC1 (sclerostin domain containing 1)
